# negative regulation of cornification

Organism: Homo sapiens
Source: Gene Ontology annotations
Aspect: biological process
Evidence codes: IMP mutant phenotype

Any process that stops, prevents or reduces the frequency, rate or extent of cornification.

Genes annotated directly (1):
- CDSN (corneodesmosin): involved in, IMP PMID:26014679

Identifier: GO:1905716
Synonyms: down regulation of cornification; down-regulation of cornification; downregulation of cornification
Parent terms: is a negative regulation of programmed cell death; is a regulation of cornification
Regulates: negatively regulates cornification
